Organism: Homo sapiens
Source: Harmonizome dataset GeneRIF Biological Term Annotations
Set type: biological term
Association: gene-biological term associations from literature-supported statements describing functions of genes
Measurement: association by literature curation

Genes (118):
- ABCC11 (ATP binding cassette subfamily C member 11)
- ABCC2 (ATP binding cassette subfamily C member 2)
- AHR (aryl hydrocarbon receptor)
- ALK (ALK receptor tyrosine kinase)
- APC (APC regulator of Wnt signaling pathway)
- APOB (apolipoprotein B)
- APP (amyloid beta precursor protein)
- AR (androgen receptor)
- BDNF (brain derived neurotrophic factor)
- BRAF (B-Raf proto-oncogene, serine/threonine kinase)
- CD40 (CD40 molecule)
- CD40LG (CD40 ligand)
- CDKN2A (cyclin dependent kinase inhibitor 2A)
- CEP290 (centrosomal protein 290)
- CFL1 (cofilin 1)
- CFTR (CF transmembrane conductance regulator)
- CLN3 (CLN3 lysosomal/endosomal transmembrane protein, battenin)
- CLU (clusterin)
- COMT (catechol-O-methyltransferase)
- CYB5R3 (cytochrome b5 reductase 3)
- CYP4V2 (cytochrome P450 family 4 subfamily V member 2)
- DKK1 (dickkopf Wnt signaling pathway inhibitor 1)
- EGFR (epidermal growth factor receptor)
- ELN (elastin)
- ENPP2 (ectonucleotide pyrophosphatase/phosphodiesterase 2)
- EPO (erythropoietin)
- EZH2 (enhancer of zeste 2 polycomb repressive complex 2 subunit)
- F5 (coagulation factor V)
- F9 (coagulation factor IX)
- FERMT1 (FERM domain containing kindlin 1)
- FGF7 (fibroblast growth factor 7)
- FN1 (fibronectin 1)
- FOLH1 (folate hydrolase 1)
- G6PC3 (glucose-6-phosphatase catalytic subunit 3)
- GH1 (growth hormone 1)
- GHRH (growth hormone releasing hormone)
- GHRL (ghrelin and obestatin prepropeptide)
- GHSR (growth hormone secretagogue receptor)
- GNA12 (G protein subunit alpha 12)
- GNA13 (G protein subunit alpha 13)
- GPC3 (glypican 3)
- H2AZ1 (H2A.Z variant histone 1)
- HCN4 (hyperpolarization activated cyclic nucleotide gated potassium channel 4)
- HGF (hepatocyte growth factor)
- HIF1A (hypoxia inducible factor 1 subunit alpha)
- HLA-B (major histocompatibility complex, class I, B)
- HMOX1 (heme oxygenase 1)
- HP (haptoglobin)
- HSF1 (heat shock transcription factor 1)
- IDH1 (isocitrate dehydrogenase (NADP(+)) 1)
- IFNL3 (interferon lambda 3)
- IGFBP1 (insulin like growth factor binding protein 1)
- IL23A (interleukin 23 subunit alpha)
- IL4 (interleukin 4)
- IL6 (interleukin 6)
- IPMK (inositol polyphosphate multikinase)
- ITGAL (integrin subunit alpha L)
- ITGB2 (integrin subunit beta 2)
- KCNG3 (potassium voltage-gated channel modifier subfamily G member 3)
- KRAS (KRas proto-oncogene, GTPase)
- L1CAM (L1 cell adhesion molecule)
- LDLR (low density lipoprotein receptor)
- LHCGR (luteinizing hormone/choriogonadotropin receptor)
- LHFPL1 (LHFPL tetraspan subfamily member 1)
- LHFPL2 (LHFPL tetraspan subfamily member 2)
- LHFPL3 (LHFPL tetraspan subfamily member 3)
- LHFPL4 (LHFPL tetraspan subfamily member 4)
- LHFPL5 (LHFPL tetraspan subfamily member 5)
- LHFPL6 (LHFPL tetraspan subfamily member 6)
- LIMS1 (LIM zinc finger domain containing 1)
- LRP1 (LDL receptor related protein 1)
- LTF (lactotransferrin)
- MAPT (microtubule associated protein tau)
- MEN1 (menin 1)
- MET (MET proto-oncogene, receptor tyrosine kinase)
- MIF (macrophage migration inhibitory factor)
- MIR29A (microRNA 29a)
- MMP9 (matrix metallopeptidase 9)
- MSTN (myostatin)
- MTOR (mechanistic target of rapamycin kinase)
- NFKB1 (nuclear factor kappa B subunit 1)
- NGF (nerve growth factor)
- NR3C2 (nuclear receptor subfamily 3 group C member 2)
- P2RY12 (purinergic receptor P2Y12)
- PALB2 (partner and localizer of BRCA2)
- PCSK9 (proprotein convertase subtilisin/kexin type 9)
- PEX1 (peroxisomal biogenesis factor 1)
- PIK3CA (phosphatidylinositol-4,5-bisphosphate 3-kinase catalytic subunit alpha)
- PKM (pyruvate kinase M1/2)
- POMC (proopiomelanocortin)
- PPARGC1A (PPARG coactivator 1 alpha)
- PRKCE (protein kinase C epsilon)
- PRPH2 (peripherin 2)
- PSMA8 (proteasome 20S subunit alpha 8)
- PTGER2 (prostaglandin E receptor 2)
- PTGER4 (prostaglandin E receptor 4)
- PTPN1 (protein tyrosine phosphatase non-receptor type 1)
- RHO (rhodopsin)
- SCGB1A1 (secretoglobin family 1A member 1)
- SCN5A (sodium voltage-gated channel alpha subunit 5)
- SLC19A1 (solute carrier family 19 member 1)
- SLC6A4 (solute carrier family 6 member 4)
- SOD1 (superoxide dismutase 1)
- SOST (sclerostin)
- STAT3 (signal transducer and activator of transcription 3)
- SYK (spleen associated tyrosine kinase)
- TAAR1 (trace amine associated receptor 1)
- TBX2 (T-box transcription factor 2)
- TLX3 (T cell leukemia homeobox 3)
- TNFRSF11B (TNF receptor superfamily member 11b)
- TNFSF11 (TNF superfamily member 11)
- TPX2 (TPX2 microtubule nucleation factor)
- TRPM3 (transient receptor potential cation channel subfamily M member 3)
- TXNIP (thioredoxin interacting protein)
- VDR (vitamin D receptor)
- VWF (von Willebrand factor)
- WFS1 (wolframin ER transmembrane glycoprotein)
- YY1 (YY1 transcription factor)

Gene list: overview
